# carbon-carbon lyase activity

Organism: Xenopus laevis
Source: Gene Ontology annotations
Aspect: molecular function
Evidence codes: IEA electronic annotation

Catalysis of the cleavage of C-C bonds by other means than by hydrolysis or oxidation, or conversely adding a group to a double bond.

Genes annotated directly: enables, IEA (9):
- csad.L (cysteine sulfinic acid decarboxylase L homeolog)
- ddc.L (dopa decarboxylase L homeolog)
- gad1.2.L (glutamate decarboxylase 1 (brain, 67kDa), gene 2 L homeolog)
- gad1.2.S (glutamate decarboxylase 1 (brain, 67kDa), gene 2 S homeolog)
- gad1.L (glutamate decarboxylase 1 L homeolog)
- gad1.S (glutamate decarboxylase 1 S homeolog)
- hacl1.L (2-hydroxyacyl-CoA lyase 1 L homeolog)
- pdxdc1.L (pyridoxal-dependent decarboxylase domain containing 1 L homeolog)
- sgpl1.L (sphingosine-1-phosphate lyase 1 L homeolog)

Further genes annotated to more specific terms (47):
acmsd.L, acod1.L, acod1lb.L, aldoa.L, aldoa.S, aldob.L, aldob.S, aldoc.L, amd1.L, amd1.S, azin2.S, bkgd.L, clybl.L, coq4.L, cry-dash.L, dcph1.L, ddt.L, ddt.S, dera.S, echdc1.L, fahd1.L, ggcx.L, hmgcl.S, hmgcll1.L, hoga1.L,
mlycd.S, mocs1.L, mvd.L, npl.L, npl.S, odc1.L, odc1.S, pck1.L, pck1.S, pck2.L, pck2.S, phr.L, pisd.L, pisd.S, pisdl.L, tyw1.S, umps.L, urad.L, urod.L, urod.S, uxs1.L, uxs1.S

Identifier: GO:0016830
Parent terms: is a lyase activity
Child terms with annotated genes: DNA photolyase activity (2); carboxy-lyase activity (34); aldehyde-lyase activity (9); oxo-acid-lyase activity (7); GTP 3',8'-cyclase activity (1)
